PMC10204296-13578 2023 1034 MOESM16 ESM.xlsx-Blue-TSSK2 TSSK2
Homo sapiens, Enrichr library Rummagene kinases

Study: PMC10204296
Set type: gene sets mined from supplementary tables of open-access papers
Resource: https://rummagene.com/

Genes (1430):
ABCB1, ABCB11, ABCC2, ABHD14B, ABHD2, ABHD8, ACAD10, ACE, ACOT13, ACP1, ACP3, ACP5, ACRV1, ACSM1, ACTL7A, ACTR2, ACTR3, ACTRT3, ADAM19, ADAM2, ADAM21, ADAMTSL4, ADAP2, ADARB2, ADCY10,
ADCY7, ADD2, ADD3, ADGRB3, ADGRE1, ADGRF5, ADH1A, ADH1B, ADH1C, ADO, ADORA2B, ADRM1, ADSS1, ADSS2, AFF1, AGFG1, AGO3, AGR2, AGT, AHI1, AIMP2, AK8, AKAP1, AKAP3, AKAP4,
AKR1D1, AKTIP, ALDOC, ALK, ALLC, ALOX15, ALPK2, ALYREF, AMN, AMPH, AMZ2, ANK2, ANKAR, ANKEF1, ANKMY1, ANKRD13A, ANKRD33B, ANXA10, AP3B2, AP3M2, APPBP2, ARFGEF2, ARFGEF3, ARFIP1, ARHGAP11A,
ARHGAP26, ARHGAP35, ARHGAP9, ARHGEF15, ARHGEF26, ARHGEF28, ARIH1, ARL11, ARL2BP, ARL5A, ARMC2, ARMCX6, ARR3, ART5, ASAH1, ASAP2, ASNS, ASRGL1, ASXL3, ATE1, ATF2, ATF7IP, ATG2B, ATG7, ATL1,
ATL3, ATOH1, ATP10A, ATP1A3, ATP1A4, ATP2B4, ATP5IF1, ATP8B4, ATPAF2, ATXN1, AURKA, AVIL, B3GNT4, B4GALT2, B9D2, BAG6, BAZ1A, BBS9, BCL10, BCL2L14, BDNF, BEAN1, BICDL1, BIK, BLZF1,
BMI1, BMP2K, BMX, BOLL, BORA, BPIFA2, BRAF, BRCA1, BRDT, BRINP2, BRIP1, BTBD10, BTG4, BUB1, C1QA, C7, C8G, CA9, CAB39L, CABS1, CACHD1, CACNA1H, CALB1, CALCR, CALR3,
CAMTA2, CAPN3, CAPSL, CAPZA3, CARD11, CARF, CARHSP1, CARM1, CAST, CATSPERG, CATSPERQ, CAV2, CAVIN3, CBLL1, CBLL2, CBLN1, CCDC121, CCDC126, CCDC136, CCDC15, CCDC169-SOHLH2, CCDC186, CCDC7, CCDC87, CCDC88C,
CCHCR1, CCIN, CCL1, CCL2, CCL20, CCL25, CCL8, CCNA1, CCNA2, CCNB2, CCNE1, CCNE2, CCT6B, CD14, CD177, CD2, CD200, CD209, CD248, CD37, CD55, CDC14A, CDC40, CDC42BPB, CDC45,
CDCP1, CDH13, CDH18, CDK1, CDKAL1, CDKL1, CDKL2, CDKL5, CDKN1B, CDKN2C, CELF4, CENPF, CENPK, CEP19, CEP41, CEP43, CEP55, CEP70, CEP85, CEP85L, CES5A, CETN1, CETN3, CFAP300, CFAP43,
CFAP45, CFAP69, CFAP91, CFH, CFI, CHAC1, CHKA, CHN1, CHN2, CHRAC1, CHRM3, CHRNB4, CHST11, CHST5, CHST6, CIZ1, CKAP4, CLEC2L, CLGN, CLHC1, CLIP1, CLIP4, CLK4, CLOCK, CLPB,
CLXN, CMTR2, CMYA5, CNGA3, CNKSR3, CNNM3, CNTN1, CNTN2, CNTNAP2, COL11A1, COL11A2, COL12A1, COL27A1, COL2A1, COMMD3-BMI1, COPS7B, COQ7, COX6B2, CPA6, CPD, CPEB1, CPN2, CPS1, CPSF3, CRACD,
CREB3L2, CRIM1, CRISP2, CRK, CRKL, CRLF3, CRY1, CRYZL1, CSDE1, CSE1L, CSMD1, CSNK1G2, CST8, CTDP1, CTNNA3, CTNND1, CTSC, CTSZ, CUTC, CWF19L1, CXCL10, CXXC5, CYB5R4, CYLC1, CYLC2,
CYP26A1, CYP2J2, CYP4F11, CYP4F12, CYP4F2, CYTH3, DAZ1, DAZ2, DAZ3, DAZ4, DAZL, DBF4, DCAF10, DCAF5, DCC, DDAH1, DDHD1, DDHD2, DDO, DDX25, DDX39A, DDX4, DEF6, DENND1A, DENND1B,
DEPDC1B, DEPDC7, DHRS9, DHX30, DHX57, DIAPH3, DICER1, DLGAP5, DNAAF11, DNAH17, DNAH3, DNAH8, DNAI7, DNAJC10, DNAJC4, DNAJC5B, DNAL4, DNALI1, DNASE1, DNMT3B, DNTT, DOK1, DOLPP1, DOP1B, DPYSL5,
DR1, DRAM1, DRAP1, DRC2, DRG1, DUSP10, DUSP18, DYM, DYNC2H1, DYNC2I1, DYSF, DZANK1, DZIP1, DZIP3, EAF1, ECRG4, EDIL3, EFCAB12, EFHC1, EGFL7, EGR4, EHD1, EIF4E, EIF5A2, ELAVL1,
ELAVL2, ELF2, ELK1, ELL, ELL3, ELMO3, ELOA, EMP3, EPB41L5, EPM2A, EPS8, EPSTI1, ERCC4, ERICH4, ERO1B, ESF1, ESPL1, ETAA1, ETFRF1, EXO1, EXOC2, EXOC4, EXOSC9, EXTL3, EYA3,
FAIM2, FAM111A, FAM13C, FAM156A, FAM156B, FAM171A1, FAM186B, FAM20B, FAM216A, FAM220A, FAM220BP, FAM222B, FAM78A, FAR1, FARS2, FASN, FBN2, FBP1, FBRS, FBXO25, FBXO6, FCAMR, FCGR1A, FCGR1BP, FERMT1,
FGFR3, FGL1, FGR, FHL5, FKBP6, FLVCR1, FLVCR2, FMO1, FNDC11, FNDC4, FNDC8, FOXC1, FOXJ2, FRAT2, FRMPD2, FRMPD2B, FRRS1L, FRZB, FSCB, FSCN3, FSTL1, FTSJ1, FUT7, FUZ, FXR1,
FXYD4, G3BP1, G3BP2, G6PC2, G6PD, GABRP, GAK, GALR1, GALR3, GAR1, GATA3, GATA6, GBA2, GBX1, GCC1, GDF15, GDF9, GDPD1, GFRA2, GGPS1, GID4, GIGYF2, GINS1, GJB6, GJC1,
GK2, GKAP1, GLE1, GLI2, GLTP, GMCL1, GMCL2, GMPR, GMPS, GNA14, GNAL, GNAT1, GNG12, GNG2, GP2, GPATCH2, GPBAR1, GPIHBP1, GPM6A, GPR146, GPR15LG, GPR162, GPR18, GPR52, GPR65,
GPR84, GPSM2, GPX4, GPX5, GRAMD1C, GRAP, GRAPL, GRHL3, GRID2, GRK4, GRM4, GSAP, GSDME, GSKIP, GSTCD, GSTM1, GSTM4, GSTM5, GSTO1, GTF2F1, GTPBP2, GUCA1A, GUCA1ANB-GUCA1A, GXYLT2, GYPC,
GYS2, GZMA, H2AC4, H2AC8, HACE1, HACL2, HAND2, HAS2, HAUS4, HBP1, HBZ, HDAC11, HDC, HDHD5, HECTD4, HERPUD2, HES6, HESX1, HEY2, HGFAC, HIF1A, HJURP, HK1, HK2, HLA-DQA1,
HLA-DQA2, HLX, HMCES, HMCN1, HNMT, HNRNPA3, HNRNPL, HNRNPLL, HNRNPU, HOMER2, HOMEZ, HPGD, HPS1, HPS5, HS3ST2, HSD11B1, HSD3B1, HSD3B2, HSF2, HSPA1L, HSPA2, HSPA4L, HSPB6, HSPB9, HSPH1,
HTATIP2, HVCN1, HYAL3, HYCC1, HYDIN, HYLS1, IDE, IER2, IFFO1, IFI27, IFI27L1, IFI27L2, IFNB1, IFT172, IFT57, IFT81, IFT88, IGF1, IGF2BP3, IGSF1, IGSF10, IL10RA, IL13RA2, IL16, IL18,
IL21R, IL5, IL5RA, IL6ST, IL7, IL9R, ILRUN, INA, INAFM2, INPP4B, IPO4, IQCH, IQCN, ISL1, ITGB3BP, ITIH2, ITIH4, ITIH5, ITLN1, ITLN2, ITPKC, ITPR2, IZUMO4, JAK1, JHY,
JPT2, JRKL, KANSL1L, KATNAL1, KBTBD2, KCNA5, KCND3, KCNH6, KCNMB3, KCTD12, KCTD17, KDM1A, KHDC1, KHDC1L, KHDRBS3, KIAA0040, KIAA0586, KIF15, KIF18A, KIF21A, KIF23, KIF27, KIF2A, KIF3A, KIF9,
KIZ, KLF9, KLHDC4, KLHL11, KLHL20, KLHL27, KLHL41, KLHL7, KLK13, KLK5, KNL1, KNSTRN, KPNA2, KRT14, KRT15, KRT85, KRT86, KRTAP4-11, KRTAP4-12, KRTAP4-6, KRTAP4-7, KRTAP5-10, KRTAP5-2, KRTAP5-7, KYNU,
L2HGDH, LACTB, LACTB2, LAIR1, LAIR2, LAMP3, LAPTM5, LARP1B, LATS1, LATS2, LAX1, LCN15, LDLR, LECT2, LGALS3BP, LGI1, LHX2, LMTK1, LNX1, LONRF2, LOXHD1, LRBA, LRCH4, LRIF1, LRRC23,
LRRC27, LRRC28, LRRC36, LRRC37A, LRRC37A2, LRRC37A3, LRRC37B, LRRC3B, LRRC4, LRRC49, LRRC4C, LRRC57, LRRCC1, LRRK2, LRRN2, LRTOMT, LY86, LYPLA1, LYRM7, MAB21L1, MACO1, MAGEA1, MAGEA10, MAGEA11, MAGEA12,
MAGEA2, MAGEA2B, MAGEA3, MAGEA4, MAGEA6, MAGEA8, MAGEA9, MAGEA9B, MAGEC2, MAGED2, MAK, MAL2, MAN1A1, MANEA, MAP1S, MAP2K3, MAP2K6, MAP4K2, MAP6, MAPK8, MAPKBP1, MAPRE3, MAPT, MARCHF4, MARCHF9,
MARCO, MATCAP2, MAU2, MB, MB21D2, MBTD1, MBTPS1, MC1R, MC4R, MCFD2, MCL1, MCM4, MCM8, MDN1, MEA1, MECOM, MED18, MED19, MED26, MEMO1, METTL22, MEX3B, MFSD6, MGAM, MGAT4C,
MICA, MICB, MID2, MIIP, MLIP, MLKL, MLLT10, MLLT11, MLLT3, MMP7, MNAT1, MNS1, MOB3A, MOBP, MON1B, MORC1, MORC3, MORN3, MORN5, MOSPD3, MOV10L1, MOXD1, MPO, MR1, MRM3,
MROH7, MRPL15, MRPL42, MRPS22, MS4A1, MS4A14, MS4A7, MSH4, MSMB, MSTN, MT1X, MT2A, MT3, MTFR2, MTG2, MTMR1, MTOR, MTRES1, MTRF1L, MTTP, MTUS2, MYG1, MYH3, MYNN, MYO15A,
MYO1C, MYOM2, MYOZ2, N4BP1, NAALADL1, NACC2, NAF1, NAIP, NAP1L4, NBN, NCAPG, NCAPH, NECAB1, NECTIN3, NEK11, NELFE, NEMP1, NES, NFIB, NFKBIB, NFKBID, NFU1, NFYA, NID2, NKX2-8,
NLK, NME8, NOC4L, NOD1, NOL4, NOS1, NOS3, NPAS1, NPAS2, NPM3, NR2C2, NRAS, NRDC, NRF1, NRIP3, NRN1, NSUN4, NT5C3B, NTRK1, NUDT21, NUF2, NUP155, NUP88, NUTM1, NXPH1,
NYNRIN, ODAD4, ODF1, ODF2, ODF2L, OLAH, OLFM3, OLIG2, OLR1, OMD, OPN3, OR2F1, OR2F2, ORAI1, ORAI3, ORC2, OSBP2, OSBPL8, OSCP1, OXA1L, OXCT1, P2RX1, P2RY10, P4HA1, PAFAH1B2,
PAK5, PALS2, PAN2, PAQR3, PARP11, PARP6, PARVA, PASK, PAX4, PAXIP1, PBK, PBXIP1, PC, PCBD1, PCBP3, PCDH17, PCDH8, PCGF2, PCGF5, PCID2, PCNA, PCSK4, PCYT1B, PDCL, PDE11A,
PDE1C, PDE6A, PDHA2, PDK1, PDLIM3, PDXDC1, PDXDC2P, PDYN, PDZD8, PEX11A, PFKP, PGA3, PGA4, PGA5, PGAP2, PGM1, PGM2, PHACTR2, PHLDA1, PHLDB3, PHTF1, PI4KA, PIAS2, PICK1, PINK1,
PIP5K1A, PKIB, PKP4, PLA2G12B, PLA2G1B, PLA2G2A, PLAU, PLCG1, PLCZ1, PLD1, PLEK, PLEK2, PLEKHF2, PLEKHG4, PLEKHO2, PLEKHS1, PLK4, PLLP, PLOD2, PLPP6, PLSCR3, PLXNA1, PMAIP1, PMM1, POLH,
POPDC1, POPDC3, POU3F1, PPAT, PPEF1, PPM1B, PPM1D, PPP1CC, PPP1R2, PPP1R2B, PPP1R2P1, PPP1R42, PPP1R7, PPP2R2C, PPP2R3B, PPP2R3C, PPP2R5E, PPP3CC, PPT2, PRADC1, PRAG1, PRDM12, PRDM5, PRKAR2A, PRKCZ,
PRKG1, PRODH2, PROK2, PROSER1, PROX1, PRPF4, PRR29, PRR9, PRSS1, PRSS2, PRSS3, PRSS37, PRSS3P2, PRSS55, PRTG, PRTN3, PRUNE1, PSMA8, PSMB4, PSMD10, PSMF1, PTDSS2, PTEN, PTGES, PTK7,
PTP4A1, PTPN20, PTPRJ, PTPRM, PTPRU, PURG, PYROXD1, PZP, QRICH2, RAB21, RAB33A, RAB38, RAB3IL1, RAB8B, RABEP1, RAD17, RAD21, RAD51D, RAMP1, RANBP17, RANBP2, RARRES2, RASSF5, RBPJL, RCN2,
RCSD1, RDH10, REG3G, RELCH, RELN, REN, RETREG1, RETSAT, REXO5, RFC2, RFTN1, RFX4, RGS12, RGS17, RGS6, RIBC2, RIPOR2, RMDN2, RND2, RNF125, RNF183, RNF19A, RNF20, RNF216, RNF6,
RNF8, RNPC3, ROCK1, RPGR, RRM1, RSPH6A, RTN2, RUBCNL, RUNDC3A, S100A8, S1PR2, SCGB3A1, SCGN, SCHIP1, SCIN, SCN3B, SEC16A, SEC16B, SEC23A, SEH1L, SELENOI, SERPINA3, SERPINB5, SERPINB9, SERPING1,
SERPINI2, SETD3, SETD4, SFMBT1, SFT2D2, SGCA, SH3TC1, SHBG, SHMT1, SHROOM3, SI, SIAE, SIDT1, SIGLEC14, SIGLEC5, SINHCAF, SIRPB1, SIRPG, SKAP1, SLC12A2, SLC12A5, SLC12A6, SLC15A4, SLC16A1, SLC16A7,
SLC17A1, SLC1A4, SLC22A14, SLC22A16, SLC22A2, SLC25A10, SLC25A28, SLC25A31, SLC25A33, SLC25A51, SLC25A52, SLC26A7, SLC26A8, SLC30A10, SLC34A2, SLC37A3, SLC38A6, SLC38A7, SLC39A13, SLC41A2, SLC4A11, SLC4A8, SLC50A1, SLC66A2, SLC67A1,
SLC6A5, SLC71A1, SLC7A2, SLC7A7, SLCO1C1, SLIT3, SLN, SLTM, SMCP, SMPDL3A, SMURF1, SNAP23, SNCAIP, SNUPN, SNX14, SNX16, SNX9, SOCS7, SOFU1, SOHLH2, SORD, SOSTDC1, SOX13, SOX30, SOX5,
SPA17, SPACA3, SPACA7, SPAG1, SPAG6, SPAG9, SPAM1, SPATA20, SPATA31A1, SPATA31A3, SPATA31A5, SPATA31A6, SPATA31A7, SPATA31C1, SPATA31C2, SPATA31E1, SPATA6L, SPATA7, SPATA9, SPOCK3, SPRTN, SSTR1, SSX1, SSX2, SSX2B,
SSX3, SSX4, SSX4B, SSX5, SSX6P, SSX7, SSX8P, SSX9P, STAG2, STARD10, STARD9, STK11, STK3, STK32B, STPG1, STRIP2, STX2, STYXL1, SULF1, SULT1C2, SUN1, SUPT20H, SWAP70, SYCP2, SYF2,
SYK, SYN3, SYNDIG1L, TADA2A, TAF4, TAF5, TAFAZZIN, TALDO1, TAP1, TAPBP, TBC1D31, TBCCD1, TBPL1, TBXA2R, TCEA3, TCP10L, TCP11, TDO2, TDP1, TDRD6, TDRD7, TDRD9, TDRKH, TEAD4, TEKT2,
TENT5C, TESMIN, TEX30, TFRC, TGFB2, TGFBR3, THAP2, THOC3, THTPA, THUMPD3, TIPE1, TIPIN, TLR7, TLX2, TMC5, TMC7, TMEM106A, TMEM106B, TMEM131L, TMEM132C, TMEM140, TMEM144, TMEM150C, TMEM170A, TMEM179B,
TMEM190, TMEM266, TMEM37, TMEM45A, TMEM54, TMEM60, TMEM63B, TMEM81, TMF1, TMPRSS15, TMPRSS7, TMTC4, TNFAIP2, TNFAIP6, TNFAIP8, TNFRSF12A, TNFRSF13B, TNFSF10, TNIP3, TNNI3, TNP2, TNRC6A, TOM1L1, TOMT, TOP2A,
TP53TG5, TPGS2, TPP2, TRAF3, TRAF3IP3, TRAIP, TRAM1, TRAPPC6B, TREML2, TRERF1, TRIM17, TRIM36, TRIM37, TRIP13, TRPM1, TRPM7, TSGA10, TSGA13, TSKS, TSLP, TSNAXIP1, TSPAN6, TSPO, TSPOAP1, TSSK3,
TTBK2, TTC12, TTC21A, TTC21B, TTC39A, TTF2, TTK, TTLL7, TUBA8, TUBB4A, TUBD1, TUBE1, TUBGCP3, TUBGCP4, TULP2, TULP3, TUT1, TXN2, TYMS, TYR, UBA6, UBE2B, UBE2J1, UCHL1, UCK2,
UGCG, ULK4, UNC5D, UPF2, UPF3A, USP2, USP25, USP32, USP36, USP38, USP6, USP6NL, UTP18, VAV3, VOPP1, VPS13A, VPS26C, VPS35L, VTN, VWA5A, WARS1, WASHC3, WBP4, WDR1, WDR20,
WDR35, WDR45B, WDR55, WDR62, WDR76, WDR82, WEE1, WHAMM, WHRN, WIPI2, WNT3, WSB2, XPO5, XPO7, XRCC2, YBX1, YIF1A, YPEL1, ZBBX, ZBTB35, ZBTB38, ZC2HC1C, ZC3H14, ZCCHC14, ZCWPW1,
ZFHX4, ZFP41, ZFR2, ZG16B, ZMAT3, ZMIZ2, ZMYND10, ZMYND12, ZMYND15, ZNF12, ZNF2, ZNF217, ZNF239, ZNF281, ZNF319, ZNF35, ZNF507, ZNF569, ZNF607, ZNF670, ZNF688, ZNF689, ZNF790, ZNF8, ZNF821,
ZNF880, ZPR1, ZSCAN2, ZSCAN29, ZSWIM1
